TFB1M (Homo sapiens): relations recorded in curated interaction databases

TFB1M interacts with ABT1 (BioGRID) [PMID 33961781]; ANOS1 (BioGRID) [PMID 33961781]; AP4M1 (IntAct/BioGRID) [PMID 26496610]; APBA1 (BioGRID) [PMID 33961781]; ARHGEF11 (IntAct/BioGRID) [PMID 32203420]; ATP5F1B (IntAct) [PMID 28892042]; BAIAP2 (IntAct/BioGRID) [PMID 26496610]; BCAR1 (BioGRID) [PMID 33001583]; C1QBP (IntAct) [PMID 28892042]; CAND1 (IntAct/BioGRID) [PMID 21145461]; CASP8 (IntAct) [PMID 34591642]; CBX6 (BioGRID) [PMID 33961781]; CCDC140 (BioGRID) [PMID 33961781]; CDC42 (BioGRID) [PMID 31871319]; CFTR (IntAct) [PMID 36012204]; CIT (BioGRID) [PMID 31586073]; CLEC16A (BioGRID) [PMID 36538041]; CUL7 (BioGRID) [PMID 31343991]; DCAF8 (IntAct/BioGRID) [PMID 28514442, 33961781]; DDRGK1 (BioGRID) [PMID 32807901]; DDX28 (IntAct) [PMID 28892042]; DLAT (IntAct) [PMID 28892042]; DLD (IntAct) [PMID 28892042]; DLST (IntAct) [PMID 28892042]; DPF3 (BioGRID) [PMID 35945219].
TFB1M interacts with EP300 (BioGRID) [PMID 33742100]; ERAL1 (IntAct) [PMID 28892042]; ESR1 (IntAct/BioGRID) [PMID 31527615]; FASTKD2 (IntAct) [PMID 28892042]; FGFBP1 (BioGRID) [PMID 33961781]; FOXA1 (BioGRID) [PMID 30572598]; GRB10 (IntAct/BioGRID) [PMID 31980649]; H1-4 (BioGRID) [PMID 33961781]; HABP4 (BioGRID) [PMID 28695742]; HADHA (IntAct) [PMID 28892042]; HNF4A (BIND) [PMID 14988562]; HSPA5 (IntAct) [PMID 28892042]; HSPA9 (IntAct) [PMID 28892042]; HSPD1 (IntAct/BioGRID) [PMID 28514442, 28892042, 33961781]; JUN (IntAct) [PMID 25609649]; LRPPRC (IntAct) [PMID 28892042]; MAGEB2 (BioGRID) [PMID 33961781]; MALSU1 (IntAct/BioGRID) [PMID 28892042, 33961781]; MAP4K2 (BioGRID) [PMID 32640226]; MCAT (IntAct) [PMID 28892042]; MECP2 (IntAct/BioGRID) [PMID 28514442, 33961781]; MIEF1 (IntAct) [PMID 28892042]; MRM3 (IntAct) [PMID 28892042]; MRPL12 (IntAct/BioGRID) [PMID 28514442, 33961781]; MRPL2 (BioGRID) [PMID 33961781].
TFB1M interacts with MRPL58 (IntAct) [PMID 20186120]; MRPS17 (BioGRID) [PMID 33961781]; MRPS23 (BioGRID) [PMID 33961781]; MRPS25 (BioGRID) [PMID 33961781]; MTERF3 (IntAct) [PMID 28892042]; MTERF4 (IntAct) [PMID 28892042]; MTG2 (IntAct) [PMID 28892042]; MYC (BioGRID) [PMID 29467282]; NDUFAB1 (IntAct) [PMID 28892042]; NOA1 (IntAct) [PMID 28892042]; NSUN4 (IntAct) [PMID 28892042]; OBSL1 (BioGRID) [PMID 31343991]; OGDH (IntAct) [PMID 28892042]; PDHA1 (IntAct) [PMID 28892042]; PDHB (IntAct) [PMID 28892042]; PDK1 (IntAct) [PMID 28892042]; PDK2 (IntAct) [PMID 28892042]; PDK3 (IntAct) [PMID 28892042]; PHB1 (BioGRID) [PMID 27025967]; POLRMT (IntAct/BioGRID/HPRD) [PMID 12068295, 12897151, 28892042]; PRKN (BioGRID) [PMID 35256949]; PTCD1 (IntAct) [PMID 28892042]; PTPN2 (BioGRID) [PMID 27432908]; RAC2 (BioGRID) [PMID 31871319]; RAF1 (BioGRID) [PMID 36244648].
TFB1M interacts with RECQL4 (BioGRID) [PMID 29229926]; RHOA (BioGRID) [PMID 31871319]; RHOH (BioGRID) [PMID 31871319]; RHOJ (BioGRID) [PMID 31871319]; RIOK1 (BioGRID) [PMID 21081503]; RIPK4 (IntAct/BioGRID) [PMID 26972000]; RPL10 (IntAct/BioGRID) [PMID 26496610]; RPL23A (BioGRID) [PMID 33961781]; RPL26L1 (BioGRID) [PMID 33961781]; RPL3 (BioGRID) [PMID 33961781]; RPL36 (BioGRID) [PMID 33961781]; RPS16 (BioGRID) [PMID 33961781]; RPS8 (BioGRID) [PMID 33961781]; SERBP1 (BioGRID) [PMID 28695742]; SHMT2 (BioGRID) [PMID 22658674]; SLIRP (IntAct) [PMID 28892042]; SNIP1 (BioGRID) [PMID 35945219]; SNRNP70 (BioGRID) [PMID 29802200]; SRSF6 (BioGRID) [PMID 33961781]; TFAM (IntAct/BioGRID/HPRD) [PMID 12068295, 12897151]; TIPARP (BioGRID) [PMID 35439318]; TRIM67 (BioGRID) [PMID 36215168]; TULP3 (BioGRID) [PMID 33187986]; UFL1 (BioGRID) [PMID 32807901]; UQCRFS1 (BioGRID) [PMID 33961781].
TFB1M interacts with WWP2 (BioGRID) [PMID 31048545]; YARS2 (IntAct) [PMID 28892042]; YBEY (IntAct/BioGRID) [PMID 28514442, 33961781]; YBX1 (IntAct) [PMID 28892042]; YWHAH (IntAct/BioGRID) [PMID 26496610]; ZNF467 (BioGRID) [PMID 33961781]; ZRANB1 (BioGRID) [PMID 33853758, 35944360].